B-cell acute lymphoblastic leukemia
Rattus norvegicus, Rat Genome Database disease ontology annotations

An acute lymphocytic leukemia characterized by too many B-cell lymphoblasts (immature white blood cells) in the bone marrow and blood.

Identifier: DOID:0080638
Synonyms: B acute lymphoblastic leukemia; B-cell acute lymphocytic leukemia
Parent terms: is a lymphoma; is a acute lymphoblastic leukemia
Child terms with annotated genes: B-lymphoblastic leukemia/lymphoma (111)
Evidence codes: ISO sequence orthology

Genes annotated directly (1):
- Nsd2 (nuclear receptor binding SET domain protein 2): ISO from ClinVar PMID:23823660

Further genes annotated to more specific terms (111):
- Mthfr (methylenetetrahydrofolate reductase)
- Bcl2l1 (Bcl2-like 1)
- Tp53 (tumor protein p53)
- P2rx7 (purinergic receptor P2X 7)
- Brd2 (bromodomain containing 2)
- Pax5 (paired box 5)
- Runx1 (RUNX family transcription factor 1)
- Msh6 (mutS homolog 6)
- Aicda (activation-induced cytidine deaminase)
- Ikzf1 (IKAROS family zinc finger 1)
- Tnfrsf11a (TNF receptor superfamily member 11A)
- Ercc4 (ERCC excision repair 4, endonuclease catalytic subunit)
- Mga (MAX dimerization protein MGA)
- Sf3b1 (splicing factor 3b, subunit 1)
- Atf7ip (activating transcription factor 7 interacting protein)
- Nf1 (neurofibromin 1)
- Tnfsf13 (TNF superfamily member 13)
- Flt3 (Fms related receptor tyrosine kinase 3)
- Cyp3a9 (cytochrome P450, family 3, subfamily a, polypeptide 9)
- Clec2m (C-type lectin domain family 2, member M)
- Cd5 (Cd5 molecule)
- Cpeb1 (cytoplasmic polyadenylation element binding protein 1)
- Wt1 (WT1 transcription factor)
- Etv6 (ETS variant transcription factor 6)
- Plcg2 (phospholipase C, gamma 2)
- Fh (fumarate hydratase)
- Tnfsf11 (TNF superfamily member 11)
- Stat3 (signal transducer and activator of transcription 3)
- Ccn2 (cellular communication network factor 2)
- Polb (DNA polymerase beta)
- Apoe (apolipoprotein E)
- Dux4 (double homeobox 4)
- Bcr (BCR activator of RhoGEF and GTPase)
- Pdgfra (platelet derived growth factor receptor alpha)
- Bcl2 (BCL2, apoptosis regulator)
- Icam1 (intercellular adhesion molecule 1)
- Irf4 (interferon regulatory factor 4)
- Tnf (tumor necrosis factor)
- Cd40lg (CD40 ligand)
- Xrcc1 (X-ray repair cross complementing 1)
- Abcg2 (ATP binding cassette subfamily G member 2)
- Bmpr1a (bone morphogenetic protein receptor type 1A)
- Tnfrsf10b (TNF receptor superfamily member 10b)
- Isx (intestine-specific homeobox)
- Irf8 (interferon regulatory factor 8)
- Bcl11a (BCL11 transcription factor A)
- Cdkn2a (cyclin-dependent kinase inhibitor 2A)
- Pramex1 (PRAME like, X-linked 1)
- Tnfsf8 (TNF superfamily member 8)
- Sufu (SUFU negative regulator of hedgehog signaling)
- Dkc1 (dyskerin pseudouridine synthase 1)
- Rb1 (RB transcriptional corepressor 1)
- Palb2 (partner and localizer of BRCA2)
- Gata3 (GATA binding protein 3)
- Fas (Fas cell surface death receptor)
- Il6 (interleukin 6)
- Tcf3 (transcription factor 3)
- Qpct (glutaminyl-peptide cyclotransferase)
- Il5 (interleukin 5)
- Cdkn2a_v2
- Ercc2 (ERCC excision repair 2, TFIIH core complex helicase subunit)
- Tdo2 (tryptophan 2,3-dioxygenase)
- Crlf2 (cytokine receptor-like factor 2)
- Acoxl (acyl-CoA oxidase-like)
- Mir145 (microRNA 145)
- Il19 (interleukin 19)
- Tfpi (tissue factor pathway inhibitor)
- Myb (MYB proto-oncogene, transcription factor)
- Sp140 (SP140 nuclear body protein)
- F13a1 (coagulation factor XIII A1 chain)
- Gnas (GNAS complex locus)
- Il1a (interleukin 1 alpha)
- Cbl (Cbl proto-oncogene)
- Thbd (thrombomodulin)
- Bmf (Bcl2 modifying factor)
- Stat5a (signal transducer and activator of transcription 5A)
- Ppp2r5c (protein phosphatase 2, regulatory subunit B', gamma)
- Il10 (interleukin 10)
- Il1rn (interleukin 1 receptor antagonist)
- Atm (ATM serine/threonine kinase)
- Mir143 (microRNA 143)
- Ms4a1 (membrane spanning 4-domains A1)
- Il1b (interleukin 1 beta)
- Vdr (vitamin D receptor)
- Itga4 (integrin subunit alpha 4)
- Farp2 (FERM, ARH/RhoGEF and pleckstrin domain protein 2)
- Ptgs2 (prostaglandin-endoperoxide synthase 2)
- Tfrc (transferrin receptor)
- Cd79b (CD79b molecule)
- Stk11 (serine/threonine kinase 11)
- Cd86 (CD86 molecule)
- F3 (coagulation factor III, tissue factor)
- Prkd2 (protein kinase D2)
- Ido1 (indoleamine 2,3-dioxygenase 1)
- Myc (MYC proto-oncogene, bHLH transcription factor)
- Ccdc50 (coiled-coil domain containing 50)
- Pecam1 (platelet and endothelial cell adhesion molecule 1)
- Tert (telomerase reverse transcriptase)
- Btk (Bruton tyrosine kinase)
- Rbl2 (RB transcriptional corepressor like 2)
- Akr1c3 (aldo-keto reductase family 1, member C3)
- Ccnd1 (cyclin D1)
- Abl1 (ABL proto-oncogene 1, non-receptor tyrosine kinase)
- Cd40 (CD40 molecule)
- Topbp1 (DNA topoisomerase II binding protein 1)
- Ifng (interferon gamma)
- Pmaip1 (phorbol-12-myristate-13-acetate-induced protein 1)
- Dnmt3b (DNA methyltransferase 3 beta)
- Ahr (aryl hydrocarbon receptor)
- Ctla4 (cytotoxic T-lymphocyte-associated protein 4)
- Lef1 (lymphoid enhancer binding factor 1)
